GO term: GABA receptor binding
Species: Sus scrofa
Database: Gene Ontology annotations
Description: Binding to a gamma-aminobutyric acid (GABA, 4-aminobutyrate) receptor.
Identifier: GO:0050811
Synonyms: 4-aminobutanoate receptor binding; 4-aminobutyrate receptor binding; gamma-aminobutyric acid receptor binding
Parent terms: is a signaling receptor binding
Aspect: molecular function
Evidence codes: IBA biological aspect of ancestor; IEA electronic annotation

Genes annotated directly (2):
- JAKMIP1 (janus kinase and microtubule interacting protein 1): enables, IBA; IEA
- LHFPL4 (LHFPL tetraspan subfamily member 4): enables, IBA; IEA

Genes annotated directly: enables, IEA (4):
CLPTM1, ERBB4, PLCL2, PPP2CA

Genes annotated directly: enables, IBA (4):
A0A4X1VC33 AKAP5 SHISA7 TRAK2
